Trp63 (transformation related protein 63)
Mus musculus, RegNetwork

Targets (27):
Irf6, Ddit4, Dek, Fos, Cdkn1a, Trp73, Dlx5, Fgf10, Notch1, Fasn, Jag1, Cdh3, Cdkn2a, Cd74, Trp53, Aldh1a3, Cables1, Trp63, Dlx6, Ssrp1, Hnrnpab, Apod, Mtor, Grhl3, Abbp1,
Igfbp3, Tprg1
